Organism: Homo sapiens
Source: Rat Genome Database disease ontology annotations
Evidence codes: IAGP association of genotype and phenotype; ISS sequence or structural similarity

Genes annotated directly (1):
- MVK (mevalonate kinase): IAGP from ClinVar; IAGP from OMIM; IAGP from ClinVar PMID:10369261; 8 more

Disease: hyperimmunoglobulinemia D periodic fever syndrome
A hyperimmunoglobulin syndrome that is characterized as periodic fever from early infancy accompanied by elevated serum C-reactive protein and that has material basis in homozygous or compound heterozygous mutation in the gene encoding mevalonate kinase (MVK) on chromosome 12q24.
Identifier: DOID:0081450
Synonyms: hyper IgD syndrome; hyper IgD syndromes; HYPERIMMUNOGLOBULIN D WITH PERIODIC FEVER; hyperimmunoglobulinemia D; hyperimmunoglobulinemia D and periodic fever syndrome; periodic fever, Dutch type
Parent terms: is a hyperimmunoglobulin syndrome
